ectopic Purkinje cell
Mus musculus, Mouse Genome Informatics, Mammalian Phenotype annotations of single-gene genotypes

Purkinje cell body resides in places other than the Purkinje cell layer in the cerebellum

Identifier: MP:0000885
Synonyms: heterotopic Purkinje cell
Parent terms: is a abnormal Purkinje cell morphology; is a ectopic neuron

Genes whose perturbation gives this phenotype (27):
- B4galt2 (UDP-Gal:betaGlcNAc beta 1,4- galactosyltransferase, polypeptide 2): B4galt2<tm1Masn>/B4galt2<tm1Masn> PMID:19265195
- Rb1 (RB transcriptional corepressor 1): Rb1<tm1Tyj>/Rb1<tm2Tyj> PMID:7925270
- Acp2 (acid phosphatase 2, lysosomal): Acp2<nax>/Acp2<nax> PMID:15503243
- Cdk5r1 (cyclin dependent kinase 5, regulatory subunit 1): Cdk5r1<tm1Lht>/Cdk5r1<tm1Lht> PMID:9010203
- Atf2 (activating transcription factor 2): Atf2<tm1Glm>/Atf2<tm1Glm> PMID:8538792
- Ctnna2 (catenin alpha 2): Ctnna2<cdf>/Ctnna2<cdf> PMID:11413545
- Kif14 (kinesin family member 14): Kif14<lag>/Kif14<lag> PMID:23308235
- Dab1 (disabled 1): Dab1<tm1Bwh>/Dab1<tm1Bwh> PMID:18029196; Dab1<tm5Cpr>/Dab1<tm5Cpr> PMID:18981215; Dab1<tm6Cpr>/Dab1<tm6Cpr> PMID:18981215
- Atm (ataxia telangiectasia mutated): Atm<tm1Fwa>/Atm<tm1Fwa> PMID:10716718
- Pomk (protein-O-mannose kinase): Pomk<Gt(OST243203)Lex>/Pomk<Gt(OST243203)Lex> PMID:21746835
- Plxnb2 (plexin B2): Plxnb2<tm1Matl>/Plxnb2<tm1Matl> PMID:17409257
- Zfp423 (zinc finger protein 423): Zfp423<tm1.2Ngc>/Zfp423<tm1.2Ngc> PMID:16943432
- Rpl27a (ribosomal protein L27A): Rpl27a<Sfa>/Rpl27a<+> PMID:21674502
- Apc2 (APC regulator of WNT signaling pathway 2): Apc2<tm1Mno>/Apc2<tm1Mno> PMID:22573669
- Unc5c (unc-5 netrin receptor C): Unc5c<rcm>/Unc5c<rcm> PMID:1401878; Unc5c<rcmTg(Ucp)1.23Kz>/Unc5c<rcmTg(Ucp)1.23Kz> PMID:9126743; Unc5c<rcm>/Unc5c<rcm> PMID:9550145
- Pafah1b1 (platelet-activating factor acetylhydrolase, isoform 1b, subunit 1): Pafah1b1<tm1Awb>/Pafah1b1<tm2Awb> PMID:9697693
- Reln (reelin): Reln<rl-Alb>/Reln<rl-Alb> PMID:1557392
- Lyst (lysosomal trafficking regulator): Lyst<bg>/Lyst<bg> PMID:1523694
- Tor1a (torsin family 1, member A (torsin A)): Tor1a<tm2Wtd>/Tor1a<+> PMID:24121114
- Cxcr4 (C-X-C motif chemokine receptor 4): Cxcr4<tm1Qma>/Cxcr4<tm1Qma> PMID:9689100
- Rora (RAR-related orphan receptor alpha): Rora<tm1Mba>/Rora<tm1Mba> PMID:9520475; Rora<tm1Vgi>/Rora<tm1Vgi> PMID:9510031; Rora<tmgc26>/Rora<tmgc26> PMID:20722722
- Adgrg1 (adhesion G protein-coupled receptor G1): Adgrg1<tm1Lex>/Adgrg1<tm1Lex> PMID:19515912
- Pax6 (paired box 6): Pax6<Sey-Neu>/Pax6<Sey-Neu> PMID:16289327; Pax6<Sey>/Pax6<Sey> PMID:16289327
- Mid1 (midline 1): Mid1<tm1Mero>/Y PMID:20181585
- Myh10 (myosin, heavy polypeptide 10, non-muscle): Myh10<tm5Rsad>/Myh10<tm5Rsad> PMID:16481398
- Kcnj6 (potassium inwardly-rectifying channel, subfamily J, member 6): Kcnj6<wv>/Kcnj6<wv> PMID:11596045
- Sun1 (Sad1 and UNC84 domain containing 1): Sun1<tm1.1Ktj>/Sun1<tm1.1Ktj> PMID:26035387
